# defense response to bacterium

Organism: Danio rerio
Source: FishEnrichr library Phenotype GeneRIF Predicted zscore
Set type: genes predicted for the term from their co-expression with genes already linked to it

Genes (83):
- aicda (activation induced cytidine deaminase)
- aldh8a1 (aldehyde dehydrogenase 8 family, member A1)
- anxa4 (annexin A4)
- apol1 (apolipoprotein L1)
- arl6ip1 (ARL6 interacting reticulophagy regulator 1)
- cap1 (cyclase associated actin cytoskeleton regulatory protein 1)
- caspa (caspase a)
- ccm2 (CCM2 scaffold protein)
- ccr7 (C-C motif chemokine receptor 7)
- cd79a (CD79a molecule, immunoglobulin-associated alpha)
- cebp1 (CCAAT/enhancer binding protein (C/EBP) 1)
- cebpa (CCAAT enhancer binding protein alpha)
- cfl1l (cofilin 1 (non-muscle), like)
- cnn2 (calponin 2)
- csf3a (colony stimulating factor 3 (granulocyte) a)
- cxcl11.8 (C-X-C motif chemokine ligand 11, tandem duplicate 8)
- cxcl8a (C-X-C motif chemokine ligand 8a)
- cxcr2 (C-X-C motif chemokine receptor 2)
- cxcr4b (C-X-C motif chemokine receptor 4b)
- cyp19a1a (cytochrome P450 family 19 subfamily A member 1a)
- enpp1 (ectonucleotide pyrophosphatase/phosphodiesterase 1)
- entpd1 (ectonucleoside triphosphate diphosphohydrolase 1)
- erg (ETS transcription factor ERG)
- fgf23 (fibroblast growth factor 23)
- fgf5 (fibroblast growth factor 5)
- fli1rs (Fli-1 proto-oncogene, ETS transcription factor-related sequence)
- gadd45aa (growth arrest and DNA damage inducible alpha a)
- ghsra (growth hormone secretagogue receptor a)
- gpr132b (G protein-coupled receptor 132b)
- gpr183a (G protein-coupled receptor 183a)
- gpr84 (G protein-coupled receptor 84)
- havcr1 (hepatitis A virus cellular receptor 1)
- ifng1r (interferon gamma related)
- il1b (interleukin 1, beta)
- il6 (interleukin 6 (interferon, beta 2))
- il6r (interleukin 6 receptor)
- il7r (interleukin 7 receptor)
- klf2b (KLF transcription factor 2b)
- loxl3b (lysyl oxidase like 3b)
- mcu (mitochondrial calcium uniporter)
- mmp25b (matrix metallopeptidase 25b)
- mpx (myeloid-specific peroxidase)
- myb (MYB proto-oncogene, transcription factor)
- myd88 (MYD88 innate immune signal transduction adaptor)
- neurog3 (neurogenin 3)
- nherf1a (NHERF family PDZ scaffold protein 1a)
- nme2b.1 (NME/NM23 nucleoside diphosphate kinase 2b, tandem duplicate 1)
- notch2 (notch receptor 2)
- npsn (nephrosin)
- pdcd2 (programmed cell death 2)
- pik3cd (phosphatidylinositol-4,5-bisphosphate 3-kinase, catalytic subunit delta)
- pitpnaa (phosphatidylinositol transfer protein, alpha a)
- pmaip1 (phorbol-12-myristate-13-acetate-induced protein 1)
- poc1b (POC1 centriolar protein B)
- ponzr1 (plac8 onzin related protein 1)
- psmd10 (proteasome 26S subunit, non-ATPase 10)
- pth1b (parathyroid hormone 1b)
- pth4 (parathyroid hormone 4)
- rasgrp4 (RAS guanyl releasing protein 4)
- rgs2 (regulator of G protein signaling 2)
- rnf152 (ring finger protein 152)
- rpl3 (ribosomal protein L3)
- runx1 (RUNX family transcription factor 1)
- runx3 (RUNX family transcription factor 3)
- scinlb (scinderin like b)
- selp (selectin P)
- slc7a7 (solute carrier family 7 member 7)
- snx5 (sorting nexin 5)
- socs1a (suppressor of cytokine signaling 1a)
- spast (spastin)
- spi1b (Spi-1 proto-oncogene b)
- tbx15 (T-box transcription factor 15)
- tcf7 (transcription factor 7)
- tfec (transcription factor EC)
- tfpi2 (tissue factor pathway inhibitor 2)
- tgfb1b (transforming growth factor, beta 1b)
- tnfa (tumor necrosis factor a (TNF superfamily, member 2))
- tnfb (tumor necrosis factor b (TNF superfamily, member 2))
- tnfrsf1a (tumor necrosis factor receptor superfamily, member 1a)
- tnni1a (troponin I type 1a (skeletal, slow))
- trpv1 (transient receptor potential cation channel, subfamily V, member 1)
- wasb (WASP actin nucleation promoting factor b)
- zap70 (zeta chain of T cell receptor associated protein kinase 70)
